Organism: Drosophila melanogaster
Source: FlyBase phenotype annotations (phenotypic class, or the anatomical structure affected)

Genes whose perturbation gives this phenotype (2):
- dmt (dalmatian): dmt<589> PMID:20503358; dmt<3999> PMID:20503358; dmt<I184> PMID:20503358
- trh (trachealess): trh<3> PMID:12798300; trh<6> PMID:12798300; trh<2> PMID:12798300; 1 more

Phenotype: embryonic salivary gland duct
Embryonic precursor to the larval salivary gland duct. It is part of the presumptive embryonic salivary gland.
Identifier: FBbt:00005622
Parent terms: is a multicellular structure; part of presumptive embryonic salivary gland
